decreased alkaline phosphatase activity during cellular response to zinc ion starvation
Schizosaccharomyces pombe, PomBase single-locus phenotype annotations

A molecular function phenotype in which the observed rate of alkaline phosphatase activity is decreased during a cellular response to zinc ion starvation.

Identifier: FYPO:0007045
Synonyms: decreased alkaline phosphatase activity during cellular response to zinc ion depletion; decreased alkaline phosphatase activity during cellular response to zinc ion deprivation; decreased alkaline phosphatase activity during cellular response to zinc ion limitation; decreased alkaline phosphatase activity during cellular response to zinc starvation; reduced alkaline phosphatase activity during cellular response to zinc ion starvation
Parent terms: is a decreased alkaline phosphatase activity

Genes whose perturbation gives this phenotype (2):
- pho2 (4-phosphoerythronate phosphatase/2-phosphoglycolate phophatase): pho2delta (deletion, Enzyme assay data) PMID:31239353
- pho8 (alkaline phosphatase): pho8delta (deletion, Enzyme assay data) PMID:31239353
